microRNA set: Asthma
Species: Mus musculus
Database: miEAA, miRWalk Diseases mature

microRNAs (1):
mmu-let-7a-5p
